ERLIN2
Homo sapiens, Harmonizome dataset Pathway Commons Protein-Protein Interactions

ER lipid raft associated 2. This gene encodes a member of the SPFH domain-containing family of lipid raft-associated proteins. The encoded protein is localized to lipid rafts of the endoplasmic reticulum and plays a critical role in inositol 1,4,5-trisphosphate (IP3) signaling by mediating ER-associated degradation of activated IP3 receptors. Mutations in this gene are a cause of spastic paraplegia-18 (SPG18). Alternatively spliced transcript variants encoding multiple isoforms have been observed for this gene. [provided by RefSeq, Feb 2012] (NCBI Entrez Gene Database, 11160)

Link: http://www.ncbi.nlm.nih.gov/gene/11160
Set type: interacting protein
Association: protein-protein associations from low-throughput or high-throughput protein-protein interaction data
Measurement: association by data aggregation

Genes (1713):
AARS1, AARS2, AASS, ABCB7, ABCD1, ABCF1, ABHD12, ABI1, ABR, ACACA, ACAD9, ACADVL, ACAP2, ACIN1, ACLY, ACOT11, ACOT13, ACOT8, ACOT9, ACSF2, ACTB, ACTBL2, ACTG1, ACTG2, ACTN1,
ACTN2, ACTN3, ACTN4, ACTR3, ADAM10, ADK, ADNP, ADRA1D, ADRB2, ADRM1, AFDN, AFG3L2, AGK, AGPAT5, AGPS, AHCY, AHNAK, AIDA, AIFM1, AIMP1, AIMP2, AKAP8, AKAP8L, AKR1C1, AKT1S1,
ALAD, ALDH18A1, ALDH1B1, ALDH1L2, ALDH2, ALDOA, ALG1, ALYREF, AMFR, ANAPC7, ANKFY1, ANKRD11, ANKRD28, ANKRD44, ANKRD52, ANP32B, ANXA1, ANXA11, ANXA2, ANXA3, ANXA4, ANXA5, ANXA6, ANXA7, ANXA9,
AP1B1, AP1G1, AP1M2, AP1S1, AP2A1, AP2A2, AP2B1, AP2M1, AP3B1, AP3D1, AP3M1, AP3S1, APEH, APH1A, APOBEC3C, APPL2, ARAF, ARAP1, ARAP3, ARCN1, ARF1, ARF4, ARF6, ARFGEF1, ARFGEF2,
ARFRP1, ARHGAP1, ARHGAP17, ARHGAP18, ARHGAP35, ARHGAP4, ARHGAP8, ARHGEF1, ARHGEF10L, ARHGEF2, ARHGEF26, ARHGEF7, ARL1, ARL15, ARL2, ARL5A, ARL6IP1, ARL8A, ARL8B, ARPC3, ARPC4, ASAH1, ASPH, ASPSCR1, ATAD1,
ATAD2, ATAD3A, ATAD3B, ATAD3C, ATG2B, ATG3, ATG5, ATG7, ATL3, ATM, ATP1A1, ATP1A2, ATP1A3, ATP1A4, ATP1B3, ATP2A1, ATP2A2, ATP2A3, ATP2B1, ATP2B2, ATP2B3, ATP2B4, ATP4A, ATP5F1A, ATP5F1B,
ATP5F1C, ATP5F1D, ATP5MF, ATP5MG, ATP5MK, ATP5PB, ATP5PD, ATP5PF, ATP5PO, ATP6V0C, ATP6V0D1, ATP6V1A, ATP6V1B2, ATP6V1C1, ATP6V1C2, ATP6V1D, ATP6V1E1, ATP6V1G1, ATP6V1H, ATR, ATXN10, ATXN2L, AUP1, AURKA, AURKB,
BABAM2, BAG2, BAG6, BAIAP2, BAX, BAZ1A, BAZ1B, BCAP29, BCAP31, BCCIP, BCLAF1, BDH1, BET1, BIN1, BLOC1S1, BLOC1S2, BLOC1S4, BLOC1S5, BLOC1S6, BMP2K, BNIP1, BROX, BSG, BUB3, BZW1,
BZW2, C1QBP, C3, CAB39, CACYBP, CAD, CADPS2, CALM1, CALR, CALU, CAMK2D, CAND1, CANX, CAP1, CAPN2, CAPZA1, CAPZB, CARD9, CARS1, CASK, CAT, CBX3, CCDC124, CCDC47, CCDC50,
CCDC85C, CCND1, CCT2, CCT3, CCT4, CCT5, CCT6A, CCT7, CCT8, CD3D, CDC23, CDC37, CDC42, CDC42BPB, CDC42BPG, CDC42SE2, CDC5L, CDIPT, CDK1, CDK11A, CDK4, CDK5, CEBPZ, CELF2, CENPV,
CEPT1, CFL1, CFTR, CHCHD1, CHCHD3, CHCHD6, CHD3, CHD4, CHEK1, CHI3L1, CHMP1A, CHMP1B, CHMP2A, CHMP5, CHMP6, CHP1, CIB1, CISD2, CKAP4, CKAP5, CLASP2, CLCN7, CLGN, CLIC2, CLIC5,
CLN3, CLN5, CLNS1A, CLPB, CLPP, CLPX, CLTA, CLTB, CLTC, CNN2, CNOT1, CNOT10, CNOT11, CNOT3, CNPY3, COG3, COG4, COG5, COLGALT1, COMMD3, COMT, COPA, COPB1, COPB2, COPE,
COPG1, COPG2, COPZ1, COQ8A, CORO1B, CORO1C, CORO7, COX17, COX4I1, COX5A, COX6C, COXFA4, CPLX1, CPNE1, CPNE3, CPSF6, CPSF7, CPT1A, CPT2, CSDE1, CSE1L, CSNK1A1, CSNK1D, CSNK2A1, CSNK2A2,
CSNK2B, CSTF3, CTNNB1, CTNND1, CTPS1, CTPS2, CTSA, CUL4A, CUL4B, CUX1, CYB5B, CYB5R3, CYFIP1, CYFIP2, CYRIA, CYRIB, DAB2, DAD1, DAP3, DARS1, DBT, DCTN2, DCTN3, DDB1, DDOST,
DDX1, DDX18, DDX20, DDX27, DDX28, DDX47, DDX6, DERL1, DGKK, DGKQ, DHCR24, DHCR7, DHRS7, DHRS7B, DHX15, DHX30, DHX9, DIAPH1, DICER1, DIDO1, DIMT1, DKC1, DLD, DLST, DNAJA1,
DNAJA2, DNAJA3, DNAJA4, DNAJB1, DNAJB11, DNAJB2, DNAJB6, DNAJC11, DNAJC7, DNAJC9, DNM1, DNM1L, DNM2, DNM3, DNMBP, DNTTIP2, DOCK1, DOCK5, DOCK6, DOCK8, DOP1B, DPM1, DPYSL2, DST, DTNBP1,
DUSP3, DYNC1H1, DYNC1I2, DYNC1LI1, DYNC1LI2, DYNLL1, DYNLRB1, EBNA1BP2, ECH1, ECI1, ECPAS, ECSIT, EEF1B2, EEF1D, EEF1G, EEF2, EFTUD2, EGFR, EHD1, EHD4, EIF2B1, EIF2B2, EIF2B3, EIF2B4, EIF2B5,
EIF2D, EIF2S1, EIF2S3, EIF3B, EIF3D, EIF3F, EIF3H, EIF3K, EIF4A1, EIF4A2, EIF4G1, EIF4G3, EIF4H, EIF5, EIF5B, ELAVL1, ELMO2, ELMO3, ELOB, ELOC, EMD, EMG1, ENO1, EPB41, EPB41L2,
EPB41L5, EPHA2, EPHB2, EPHX1, EPN1, EPRS1, EPS15, EPS8, EPS8L2, EPS8L3, ERAL1, ERBB3, ERBIN, ERGIC1, ERGIC2, ERGIC3, ERLIN1, ESYT1, ESYT2, ETFA, ETV5, EXOC1, EXOC2, EXOC3, EXOC4,
EXOC5, EXOC6, EXOC7, EXOC8, EXPH5, FAF2, FAM162A, FAM186B, FANCD2, FANCI, FAR1, FARS2, FARSB, FASN, FASTKD1, FASTKD2, FAU, FBXO6, FDFT1, FEN1, FERMT1, FERMT3, FGD3, FGD4, FIG4,
FKBP8, FLAD1, FLII, FLNA, FLNB, FLOT1, FLOT2, FN1, FNBP1L, FRMPD3, FSCN1, FUS, G6PD, GAA, GADD45GIP1, GALC, GALE, GALK1, GAPVD1, GAR1, GARS1, GART, GBA1, GBF1, GCFC2,
GCN1, GDI2, GEMIN2, GEMIN4, GFPT1, GFPT2, GID8, GIGYF1, GIGYF2, GLDC, GLRX3, GLUD1, GLYR1, GM2A, GMPS, GNA11, GNA12, GNA13, GNAI1, GNAI2, GNAI3, GNAL, GNAO1, GNAQ, GNAS,
GNAT3, GNB1, GNB3, GOLGA7, GOLIM4, GOLPH3, GOLPH3L, GOLT1B, GOPC, GOSR1, GOSR2, GPRC5A, GRB2, GRIPAP1, GRK2, GRK3, GRPEL1, GRSF1, GRTP1, GSK3B, GSTK1, GSTO1, GTF3C3, GTF3C5, GTPBP1,
GTPBP10, GTPBP4, H1-10, H1-5, H2AC1, H2AZ2, H2BC11, H2BC12L, H3C2, HACD3, HADHA, HADHB, HARS1, HARS2, HAT1, HAUS1, HAUS3, HAX1, HCFC1, HDAC1, HDAC11, HDHD5, HEATR1, HEATR3, HGS,
HHIP, HIP1, HIP1R, HJURP, HK1, HLA-B, HLA-C, HM13, HMGA1, HMGB1, HMGB2, HMGCR, HNRNPD, HNRNPDL, HNRNPF, HNRNPH1, HNRNPH2, HNRNPK, HNRNPM, HNRNPR, HNRNPUL2, HOOK1, HOOK2, HSD17B10, HSD17B12,
HSP90AA1, HSP90AA2P, HSP90AA4P, HSP90AB1, HSP90AB2P, HSP90AB4P, HSP90B1, HSPA1B, HSPA5, HSPA6, HSPA9, HSPBP1, HSPD1, HSPG2, HTT, HUWE1, IARS1, IDH1, IDH2, IDI1, IGF2BP2, IGF2BP3, IGF2R, IK, IKBIP,
IKBKB, IKBKG, IKZF1, ILF3, ILK, ILKAP, IMMT, IMPDH2, INSIG1, IPCEF1, IPO4, IPO5, IPO7, IPO8, IPO9, IQGAP1, IQGAP2, IQGAP3, IRAK1, IRF9, IRS4, ISCA1, IST1, ITGA4, ITGA5,
ITGAV, ITGB1, ITGB2, ITPK1, ITPR1, JAK1, KANK2, KARS1, KCTD12, KDM1A, KHDRBS1, KHSRP, KIDINS220, KIF11, KIF1A, KIF20B, KIF2A, KIF4A, KIF5A, KIF5B, KIF5C, KIFC1, KLC1, KLC2, KLC4,
KNTC1, KPNA2, KPNB1, KRT1, KRT10, KRT18, KRT2, KRT31, KRT5, KRT7, KRTCAP2, KTN1, LAMP1, LAMP2, LAMTOR3, LANCL1, LARS1, LASP1, LCP1, LDHA, LDHB, LEMD3, LETM1, LGALS1, LGMN,
LGR5, LIN7C, LMAN1, LMAN2, LMO7, LONP1, LPCAT1, LPCAT2, LRBA, LRCH4, LRP10, LRPPRC, LRRC59, LRRC8C, LSG1, LSM12, LYN, LYPLAL1, M6PR, MACF1, MAD2L1, MAIP1, MALSU1, MAP1S, MAP2K2,
MAP2K3, MAP2K4, MAP4, MAPK1, MAPK13, MAPK14, MAPK3, MAPK7, MAPK8, MAPK8IP3, MAPKAPK2, MAPKAPK3, MAPRE1, MARK2, MARS1, MCAT, MCCC2, MCM2, MCM3, MCM4, MCM6, MCU, MDH2, MDN1, ME2,
METTL17, MLF2, MLLT11, MMAB, MMS19, MMUT, MOB1B, MOB4, MOGS, MON2, MOSPD2, MOV10, MPP1, MRM1, MRM3, MRPL1, MRPL10, MRPL11, MRPL12, MRPL13, MRPL14, MRPL15, MRPL16, MRPL17, MRPL18,
MRPL19, MRPL2, MRPL20, MRPL21, MRPL22, MRPL24, MRPL27, MRPL28, MRPL3, MRPL32, MRPL37, MRPL39, MRPL4, MRPL40, MRPL41, MRPL43, MRPL44, MRPL46, MRPL47, MRPL48, MRPL49, MRPL50, MRPL51, MRPL54, MRPL55,
MRPL58, MRPL9, MRPS10, MRPS11, MRPS14, MRPS15, MRPS16, MRPS17, MRPS18A, MRPS18B, MRPS2, MRPS21, MRPS22, MRPS23, MRPS24, MRPS25, MRPS26, MRPS27, MRPS28, MRPS30, MRPS31, MRPS34, MRPS35, MRPS5, MRPS6,
MRPS7, MRPS9, MRRF, MRTO4, MSH2, MSH6, MSN, MTA2, MTG1, MTIF2, MTOR, MTPAP, MTRES1, MVB12A, MVP, MYCBP2, MYH10, MYH9, MYL12B, MYL4, MYL6, MYO1E, MYO1F, MYO6, MYO7B,
MYOF, NAA15, NAAA, NACA, NAGLU, NAP1L1, NAPA, NAPG, NARS1, NAT10, NCAPG, NCBP1, NCKAP1L, NCSTN, NDUFA10, NDUFA13, NDUFA2, NDUFA5, NDUFA8, NDUFA9, NDUFAF3, NDUFAF4, NDUFS1, NDUFS2, NDUFS3,
NDUFS7, NDUFS8, NDUFV1, NDUFV2, NECAP2, NEDD1, NEK6, NEK9, NEU1, NF1, NF2, NGRN, NHP2, NIBAN1, NIBAN2, NIPSNAP1, NKIRAS2, NME4, NOA1, NOMO1, NOMO3, NONO, NOP2, NOP56, NOP58,
NPM1, NRAS, NRBP1, NRDC, NSF, NSMCE3, NSUN4, NUCLEOLIN, NUDC, NUP133, NUP153, NUP155, NUP205, NUP210, NUP50, NUP85, NUP93, NUP98, OAT, OBI1, OGDH, OGDHL, OLA1, OPLAH, OSBP,
OSBPL10, OSBPL11, OSBPL3, OSBPL8, OTULINL, OXA1L, OXSR1, PA2G4, PABPC1, PABPC3, PABPC4, PACSIN2, PAFAH1B2, PAICS, PARP1, PARS2, PAXBP1, PCBP1, PCBP2, PCCB, PCNA, PCTP, PCYOX1, PDAP1, PDCD10,
PDCD11, PDCD4, PDCD5, PDCD6, PDCD6IP, PDHA1, PDHB, PDIA6, PDK3, PDLIM5, PDS5A, PDS5B, PDZD8, PELP1, PES1, PFKL, PFKP, PGAM5, PGK1, PGRMC1, PGRMC2, PHB1, PHB2, PHGDH, PHIP,
PHLDA2, PHLDA3, PI4KA, PICALM, PICK1, PIK3C2B, PIK3R1, PIK3R4, PIN1, PITPNA, PITPNB, PITPNM1, PKM, PKN2, PLA2G4A, PLA2G4B, PLAA, PLEC, PLEK2, PLEKHA1, PLEKHA2, PLEKHA5, PLEKHA7, PLEKHF2, PLEKHG3,
PLEKHH1, PLIN3, PLOD1, PLS1, PLS3, PMF1, PML, PMPCA, PMPCB, PNKD, PNN, PNPT1, POLD1, POLDIP2, POLR1C, POLR2A, POLR2B, POLR2C, POLR2H, POLRMT, PPA2, PPAN, PPID, PPM1A, PPM1B,
PPP1CA, PPP1CB, PPP1CC, PPP1R7, PPP1R9B, PPP2CA, PPP2CB, PPP2R1A, PPP2R1B, PPP2R2A, PPP2R5C, PPP4R3A, PPP5C, PPP6C, PPP6R1, PPP6R2, PPP6R3, PPT1, PRAF2, PRDX3, PRDX4, PRDX5, PRDX6, PRKAA1, PRKAB1,
PRKACA, PRKACB, PRKAG1, PRKAR2A, PRKCB, PRKCD, PRKDC, PRMT1, PRMT5, PRORP, PRPF19, PRPF4, PRPF6, PRPS2, PRR4, PSAP, PSEN1, PSENEN, PSMA2, PSMA5, PSMA6, PSMB1, PSMB2, PSMB3, PSMB5,
PSMC3, PSMC4, PSMC5, PSMC6, PSMD1, PSMD11, PSMD12, PSMD13, PSMD14, PSMD2, PSMD3, PSMD6, PSMD7, PSMG1, PSMG2, PTCD1, PTCD3, PTGES3, PTK2, PTK2B, PTP4A1, PTPN1, PTPN6, PTPN9, PTRH2,
PUF60, PUS1, PUSL1, PYCR2, QARS, QKI, RAB10, RAB11A, RAB11B, RAB13, RAB14, RAB17, RAB18, RAB19, RAB1A, RAB1B, RAB20, RAB21, RAB23, RAB25, RAB2A, RAB33B, RAB35, RAB3GAP1, RAB3GAP2,
RAB43, RAB5A, RAB5B, RAB5C, RAB6A, RAB7A, RAB8A, RAB9A, RABAC1, RABEP1, RABL2A, RABL3, RABL6, RAC1, RACGAP1, RACK1, RAD23A, RAE1, RALA, RALB, RALY, RAN, RANBP1, RANBP17, RANBP9,
RANGAP1, RAP1A, RAP1B, RAP1GDS1, RAP2B, RAPGEF4, RARS1, RARS2, RASL11A, RASSF1, RASSF2, RASSF3, RASSF5, RB1, RBBP4, RBFA, RBM12, RBM12B-AS1, RBM14, RBM22, RBM28, RBM34, RBX1, RCC1, RCC1L,
RCC2, RCN1, RCN2, RCOR2, REPS1, RFT1, RHEB, RHOA, RHOF, RHOG, RHOT1, RHOT2, RIC8A, RIF1, RIMS1, RIN1, RINT1, RMND1, RNF139, RNF185, RNH1, RNPEP, ROCK1, RPA1, RPA2,
RPL10A, RPL12, RPL13, RPL13A, RPL14, RPL15, RPL17, RPL18, RPL19, RPL21, RPL22, RPL23, RPL23A, RPL24, RPL26, RPL27, RPL27A, RPL28, RPL29, RPL3, RPL31, RPL35, RPL36, RPL4, RPL5,
RPL6, RPL7, RPL8, RPLP0, RPLP1, RPLP2, RPN1, RPN2, RPS10, RPS14, RPS15, RPS16, RPS23, RPS24, RPS25, RPS26, RPS27, RPS28, RPS3A, RPS4X, RPS6, RPS6KA1, RPS6KA2, RPS6KA3, RPS6KA4,
RPS6KA5, RPS7, RPSA, RPUSD3, RPUSD4, RRAS, RRAS2, RRM1, RRP12, RSF1, RSU1, RTCB, RTN3, RTRAF, RUFY1, RUNX1, RUVBL1, RUVBL2, SACM1L, SAR1A, SARS2, SART3, SAV1, SCAMP1, SCAMP2,
SCAMP3, SCAMP4, SCAP, SCARB2, SCCPDH, SCFD1, SCFD2, SCO2, SCP2, SCRIB, SCYL1, SDF4, SDHA, SEC16A, SEC22B, SEC23A, SEC23B, SEC24C, SEC31A, SEC61A1, SEC61B, SEC61G, SEC63, SEL1L, SELENBP1,
SEPTIN10, SEPTIN11, SEPTIN14, SEPTIN2, SEPTIN7, SEPTIN8, SEPTIN9, SERBP1, SERPINB8, SERPINH1, SET, SF1, SF3A1, SF3A3, SF3B1, SF3B2, SFT2D2, SFT2D3, SFXN1, SFXN3, SGK3, SH2D3A, SH3BP1, SH3GL2, SH3GLB1,
SH3GLB2, SHB, SHD, SHMT2, SIGMAR1, SIPA1, SKP1, SLC16A1, SLC1A5, SLC25A1, SLC25A10, SLC25A11, SLC25A12, SLC25A13, SLC25A18, SLC25A24, SLC25A3, SLC25A33, SLC25A4, SLC25A42, SLC25A5, SLC25A6, SLC30A9, SLC37A4, SLC3A2,
SLC7A5, SLIRP, SLMAP, SMAD2, SMAD4, SMAP2, SMARCB1, SMC1A, SMC2, SMC3, SMC4, SMCHD1, SMN2, SNAP23, SNAP29, SNAPIN, SND1, SNF8, SNPH, SNRNP70, SNRPA, SNRPB, SNRPD3, SNRPE, SNRPF,
SNTB2, SNU13, SNW1, SNX1, SNX12, SNX13, SNX14, SNX15, SNX17, SNX2, SNX27, SNX3, SNX4, SNX5, SNX6, SNX7, SNX8, SNX9, SON, SPC25, SPECC1L, SPTBN1, SPTLC1, SQOR, SREBF1,
SREBF2, SRI, SRP14, SRPRA, SRPRB, SRRM2, SRSF1, SRSF2, SRSF3, SRSF9, SSB, SSBP1, SSR1, SSR3, SSR4, ST13, STAG1, STAM, STAMBPL1, STARD10, STARD5, STARD7, STAT1, STAT2, STAT3,
STAT5A, STAT5B, STAT6, STEAP3, STIP1, STK3, STK38, STK39, STK4, STOM, STOML2, STON2, STRIP1, STRN, STRN3, STRN4, STUB1, STX12, STX16, STX17, STX18, STX3, STX4, STX5, STX7,
STXBP2, STXBP3, SUB1, SUCLA2, SUGT1, SUN2, SUPT5H, SUPV3L1, SURF4, SV2A, SWAP70, SYK, SYNCRIP, SYNE2, SYNGR1, SYNJ2BP, SYVN1, TAGLN2, TAOK1, TAOK3, TAP1, TAP2, TARS1, TARS2, TBC1D1,
TBC1D10B, TBC1D15, TBC1D17, TBC1D4, TBC1D9B, TCF3, TEC, TECR, TEFM, TELO2, TFAM, TFB1M, TFIP11, TFRC, TGFBRAP1, TGM2, THNSL1, THRAP3, TIMM10, TIMM21, TIMM23, TIMM50, TJP1, TJP2, TK1,
TKT, TLN1, TLN2, TM9SF1, TM9SF2, TMED1, TMED10, TMED2, TMEM109, TMEM205, TMEM33, TMLHE, TMPO, TMUB1, TMX1, TNFAIP8, TNK1, TNPO1, TNPO2, TNPO3, TNS2, TOM1, TOMM22, TOMM70, TOP1,
TP53BP2, TPM3, TPP1, TPR, TPX2, TRAP1, TRAPPC3, TRAPPC4, TRAPPC5, TRIM24, TRIM28, TRIP13, TRMT10C, TRRAP, TRUB2, TSC1, TSG101, TTC1, TTC19, TTC27, TTC9C, TTF2, TTI1, TTLL12, TUBAL3,
TUBB, TUBB1, TUBB2A, TUBB3, TUBB4A, TUBB4B, TUBB6, TUBB8, TUBGCP2, TUFM, TWNK, TXLNA, TXLNG, TXN, U2AF1, UBA1, UBA7, UBC, UBD, UBE2C, UBE2L3, UBE2M, UBE2N, UBE3C, UBL4A,
UBR5, UCHL3, UFD1, UFL1, UHRF1, ULK3, UNC93B1, UQCRC1, UQCRC2, UQCRFS1, URGCP, USE1, USH1C, USO1, USP10, USP15, USP39, USP7, USP8, USP9X, UTP14A, UTP18, UTP4, UTP6, VAC14,
VAMP3, VAMP7, VAMP8, VAPA, VAPB, VARS1, VARS2, VASP, VAT1, VAV2, VCL, VCP, VDAC1, VDAC2, VDAC3, VIM, VIPAS39, VPS11, VPS16, VPS18, VPS25, VPS26A, VPS28, VPS29, VPS33A,
VPS33B, VPS35, VPS36, VPS37B, VPS39, VPS45, VPS4A, VPS4B, VPS51, VPS52, VRK1, VTA1, VTI1A, WASF2, WASH2P, WASHC2A, WASHC4, WASHC5, WASL, WDFY1, WDFY3, WDR33, WDR36, WDR74, WDR77,
WLS, WRNIP1, XAB2, XPO1, XPO4, XPO5, XPO7, XPOT, XRCC4, XRCC5, XRCC6, YARS2, YBX1, YBX2, YBX3, YES1, YIF1A, YKT6, YLPM1, YME1L1, YTHDF2, YWHAB, YWHAE, YWHAG, YWHAH,
YWHAQ, YWHAZ, ZFPL1, ZFR, ZFYVE1, ZMPSTE24, ZMYM2, ZNF326, ZNG1F, ZW10, ZWILCH, ZWINT, ZYX
